mutism
Rattus norvegicus, Alliance of Genome Resources disease annotations

A speech disorder that involves a complete inability to speak.

Identifier: DOID:4189
Synonyms: Conversion Mutism; conversion mutisms; Elective Mutism; Elective Mutisms; Kussmaul's Aphasia; Kussmaul Aphasia
Parent terms: is a Neurodevelopmental Disorders; is a speech disorder
Evidence codes: IEA electronic annotation

Associated genes (1):
- Cntnap2 (contactin associated protein 2): implicated via orthology, IEA based on CNTNAP2 (Hsa)
